# protein/peptide accumulation: decreased (glycerol)

Organism: Saccharomyces cerevisiae S288C
Source: Saccharomyces Genome Database phenotype annotations

Genes whose perturbation gives this phenotype (1):
- MZM1 (Mzm1p): conditional, classical genetics, nonfermentable carbon source | elevated temperature (37°C) PMID:24014394

Parent terms: is a protein/peptide accumulation: decreased
